Organism: Gallus gallus
Source: miEAA, miRBase Cluster precursor

microRNAs (2):
gga-mir-15b, gga-mir-16-2

microRNA set: chr9 22276898 22277163
